Organism: Gallus gallus
Source: Gene Ontology annotations
Aspect: molecular function
Evidence codes: IEA electronic annotation; ISS sequence or structural similarity

Genes annotated directly (2):
- GDPD5: enables, IEA; ISS
- GPCPD1: enables, IEA

GO term: glycerophosphocholine phosphodiesterase activity
Catalysis of the reaction: H2O + L-1-glycero-3-phosphocholine = glycerol-3-phosphate + choline.
Identifier: GO:0047389
Parent terms: is a phosphoric diester hydrolase activity
